Gene set: VDR 21846776 ChIP-Seq THP-1 Human
Species: Homo sapiens
Database: Enrichr library ChEA 2022
Study: PMID:21846776
Set type: target genes near binding peaks of a transcription factor in ChIP experiments
Resource: https://maayanlab.cloud/chea3/

Genes (641):
ABCA2, ABCA7, ABL1, ACTB, ACTG1, ACY1, ADAP1, ADCY9, AFF1, AGFG2, AGPAT3, AGPAT4, AGTPBP1, AKAP8, AKR1B1, AKT3, ALDOA, ALX4, ANAPC5, ANAPC7, ANKDD1A, ANKRD12, ANKRD13D, AP3M2, APOL1,
APRT, ARAP1, ARF1, ARHGDIA, ARHGEF2, ARID3A, ARID4A, ARL6IP6, ARMC5, ARMC8, ARPC1B, ARRDC2, ARRDC4, ARTN, ASF1B, ATF4, ATF5, ATP9B, AZIN1, AZU1, B3GALT4, B3GAT1, B3GNT2, B3GNT8, B4GALT2,
BAG3, BAHCC1, BARX1, BAZ1A, BCL2, BHLHE40, BMP8B, BRD10, BRD2, BRWD1, CA2, CA5A, CALR, CAMP, CAMTA1, CAPS, CBX4, CCDC97, CD1D, CD2AP, CD70, CD79A, CDC20, CDC42EP3, CDC5L,
CDCA4, CDHR2, CDK13, CDK19, CDK2AP2, CDK6, CDKN1A, CDT1, CEBPA, CEBPD, CELF2, CFD, CHCHD4, CHD7, CHMP6, CHST3, CHSY1, CIDEB, CIMAP1B, CIRBP, CISH, CITED2, CITED4, CKLF, CKS1B,
CLCN7, CLDN22, CLEC11A, CLK3, CLSTN1, CMIP, CNOT3, CNPY3, COASY, COL11A2, COL13A1, COPS8, CORO2B, CORO7, CPEB2, CPSF1, CPT1A, CRADD, CRISPLD2, CRTC1, CSK, CSNK1D, CTSB, CTSG, CTU2,
CXXC5, CYB561D2, CYBA, CYC1, CYP19A1, CYTH4, DALRD3, DDAH2, DDX19A, DDX56, DEF8, DGAT1, DGKZ, DIAPH3, DLST, DMRT2, DMRTA2, DNAJB12, DNAJB14, DNLZ, DOCK8, DOK2, DOK3, DPYSL2, DSCAML1,
DUS1L, DUSP3, DUSP7, EEF1A1, EGR4, EIF2AK3, ELANE, ELFN1, ELL, ENO1, ENSA, EPM2A, EXOSC6, EXOSC7, FADS2, FADS3, FAF1, FAM20C, FAM43A, FAM78A, FANCA, FAR1, FASN, FASTK, FBXO10,
FEN1, FER1L6, FMOD, FNDC3A, FOXK1, FOXN3, FOXO3, FOXP1, FUT4, FUT7, G3BP1, GADD45A, GADD45B, GAPDH, GAS7, GEMIN7, GFI1, GGA3, GHSR, GIPC1, GLIS2, GMEB2, GNAI2, GNB2, GOLPH3,
GPA33, GPHN, GPR65, GPT2, GPX1, GPX4, GRHL2, GRPEL2, GSDMC, GSK3B, GSN, GTF3A, GUCA2A, GYPC, HCFC1, HDAC4, HDDC2, HEXIM1, HIC2, HIVEP3, HLX, HMGCR, HMGCS1, HNRNPAB, HNRNPF,
HNRNPH1, HNRNPU, HOMEZ, HOXA13, HOXA9, HPCAL1, HSD17B12, HSD17B3, HSH2D, HSP90B1, HSPA8, HYI, IER5, IFI27, IFI35, IKBKB, IL10, IL10RB, IL1R2, IMPDH2, INPP5D, INSIG1, IRF2BP2, IRF8, IRS2,
IRX3, ISL2, JMJD8, JUNB, KANK2, KBTBD11, KCNAB2, KCNIP1, KCNN2, KCNQ4, KDM4A, KDM5B, KEAP1, KLF13, KPNB1, KRAS, KRT35, KTI12, LAIR1, LAT2, LAX1, LENG9, LIME1, LMAN1L, LMNB1,
LMO2, LMO3, LNPEP, LOC728743, LPCAT1, LRCH4, LRRC14, LRRC24, LRRC8A, LTC4S, LYL1, LYSMD1, LYST, LZTS1, MAF1, MAN2A2, MAP3K5, MAPK11, MAZ, MB, MCAT, MDK, MEF2D, MEMO1, MGAT4B,
MICAL1, MID1IP1, MIDN, MIER1, MMP17, MPND, MPV17L2, MRPL12, MRPL20, MSC, MSH5, MSL2, MTF1, MTMR7, MUTYH, MYB, MYBPC3, MYBPH, MYC, MYH9, MYO9B, MYOM2, MZF1, NADK, NASP,
NCOR2, NDUFA2, NDUFC1, NDUFS7, NDUFV1, NEFH, NENF, NFATC1, NFATC3, NFYA, NIN, NINJ1, NLRP3, NME3, NMUR2, NOLC1, NOTCH1, NRIP1, NT5DC3, NUDT16L1, NXF1, NXT1, OAZ1, OR2B11, ORAI2,
OSBPL5, OSR2, OTX1, OXSR1, P2RX7, P2RY2, P4HA3, P4HB, PABPC1, PABPN1L, PACRG, PACS2, PAN2, PAQR4, PAX1, PBX3, PDE1B, PDE4DIP, PDZD7, PFDN1, PFDN6, PGAM2, PGLS, PGP, PHACTR3,
PHF10, PHF12, PHF14, PHLPP1, PHRF1, PI4K2A, PIAS1, PIK3CD, PIK3R3, PIM3, PKHD1, PKN1, PKN3, PLA2G2C, PLB1, PLCB2, PLCG2, PLEKHA2, PLEKHG2, PLEKHO1, PLXNB2, PNKP, PNPLA3, PNPO, POLG2,
POLR2E, PPCDC, PPM1F, PPM1M, PPP1R3A, PPP4R1, PREX1, PRKACA, PRKCD, PRMT5, PRPF38B, PRR11, PRRT2, PRSS8, PRTN3, PSTPIP1, PTBP1, PTGER4, PTK2B, PTMA, PTPN6, PTPN7, PTPRN2, PXMP4, PYGO2,
RAB26, RAB8A, RAC3, RANBP10, RAP2B, RBBP5, RBM15, RCC2, RD3, REEP3, REEP4, RENBP, RET, REXO1, RFPL2, RHOC, RNF126, RNF139, RNF166, RNF181, RNF34, RNF4, ROGDI, RPL10A, RPL28,
RPL36, RPL8, RPLP0, RPN1, RPP14, RPS14, RPS15, RPS29, RPS6KA1, RPS9, RSRC2, RUNX1, RUNX1T1, RUSC2, RXRA, S100A16, SALL3, SATB1, SATB2, SBF1, SCAMP3, SCARB1, SCO2, SCOC, SERAC1,
SETD1B, SETD6, SETDB2, SFXN4, SHE, SHOX2, SIN3A, SIRT7, SIVA1, SIX5, SKI, SLBP, SLC16A3, SLC19A1, SLC22A15, SLC22A23, SLC25A1, SLC25A10, SLC25A42, SLC27A2, SLC2A1, SLC33A2, SLC37A2, SLC38A10, SLC38A2,
SLC38A6, SLC4A7, SLC75A1, SLC7A10, SLCO5A1, SLFNL1, SMARCA4, SMARCA5, SMC4, SMG7, SNRNP70, SP100, SP9, SPAG5, SPI1, SPIB, SPN, SPSB1, SRGN, SRPK1, SRRM2, SSH3, SSPN, ST14, ST3GAL1,
ST3GAL3, STK11, STX11, SUPT4H1, SYK, TACC3, TAF8, TARBP1, TBC1D10B, TBC1D14, TBC1D5, TBP, TBX15, TDRKH, TERT, TESC, TFEB, THBD, TIMM13, TLCD1, TLE4, TLR2, TMC6, TMEM129, TMEM222,
TMEM65, TMPO, TMTC1, TNFRSF14, TNFSF18, TNPO1, TNR, TNRC18, TNS3, TOMM40, TP73, TPRA1, TPX2, TRERF1, TRIB2, TRIM35, TRIM41, TRIM56, TRIM7, TRMT112, TRMT2A, TSPO, TSSC4, TTC32, TUSC1,
TYK2, TYMP, UACA, UBE2R2, UBE2T, UBTF, UBXN6, UFSP1, UGT2B4, UHRF1, ULK4, UNC93B1, UQCR11, USE1, USP14, USP2, VASN, VAT1L, VAV1, VAV2, VPS18, VPS28, WARS2, WBP1, WDR55,
WDR81, WDR89, WDR90, WNK1, WNT8B, WSB1, XBP1, YBX1, YWHAQ, ZAR1, ZBTB22, ZBTB48, ZBTB5, ZBTB7A, ZBTB7B, ZC3H12A, ZC3H4, ZC3HAV1, ZDHHC11, ZDHHC5, ZEB2, ZFP36, ZFP36L2, ZFP41, ZMIZ1,
ZNF217, ZNF254, ZNF354A, ZNF414, ZNF44, ZNF516, ZNF521, ZNF556, ZNF584, ZNF629, ZNF7, ZNF771, ZNF778, ZNF84, ZNHIT2, ZXDC
